# lymphatic system

Organism: Danio rerio
Source: ZFIN single-gene phenotypes, by affected structure or process
Aspect: zebrafish anatomy

The lymphatic system consists of blind-ended vessels, fluid and macromolecules collected  from interstitial tissue space that serve as a conduit for the development and transport of lymphoid cells.

Genes whose perturbation gives this phenotype (19):
- unm_t30932: (decreased amount) unm_t30932<t30932> (TU) ZDB-PUB-060606-1
- unm_t30916: (decreased amount) unm_t30916<t30916> (TU) ZDB-PUB-060606-1
- unm_t30891: (decreased amount) unm_t30891<t30891> (TU) ZDB-PUB-060606-1
- unm_t30914: (decreased amount) unm_t30914<t30914> (TU) ZDB-PUB-060606-1
- unm_t30863: (decreased amount) unm_t30863<t30863> (TU) ZDB-PUB-060606-1
- unm_t30918: (decreased amount) unm_t30918<t30918> (TU) ZDB-PUB-060606-1
- unm_t30923: (decreased amount) unm_t30923<t30923> (TU) ZDB-PUB-060606-1
- unm_t30915: (decreased amount) unm_t30915<t30915> (TU) ZDB-PUB-060606-1
- unm_t30860: (decreased amount) unm_t30860<t30860> (TU) ZDB-PUB-060606-1
- unm_t30857: (decreased amount) unm_t30857<t30857> (TU) ZDB-PUB-060606-1
- unm_t30931: (decreased amount) unm_t30931<t30931> (TU) ZDB-PUB-060606-1
- unm_t30933: (decreased amount) unm_t30933<t30933> (TU) ZDB-PUB-060606-1
- unm_t30925: (decreased amount) unm_t30925<t30925> (TU) ZDB-PUB-060606-1
- unm_t30858: (decreased amount) unm_t30858<t30858> (TU) ZDB-PUB-060606-1
- unm_t30895: (decreased amount) unm_t30895<t30895> (TU) ZDB-PUB-060606-1
- unm_t30930: (decreased amount) unm_t30930<t30930> (TU) ZDB-PUB-060606-1
- nova2 (NOVA alternative splicing regulator 2): (endothelial cell increased distribution) nova2<uq14bh/uq14bh>; y7Tg ZDB-PUB-190425-6
- unm_t30929: (decreased amount) unm_t30929<t30929> (TU) ZDB-PUB-060606-1
- unm_t30861: (decreased amount) unm_t30861<t30861> (TU) ZDB-PUB-060606-1

Further genes annotated to more specific terms (70):
acaa2, apln, aplnra, arap3, bach2a, bmpr2a, bmpr2b, ccbe1, col2a1a, cpt1aa, cpt1ab, cxcl12a, cxcr4a, dab2, dcc, dll4, dre-mir-182, dre-mir-221, elmo1, etsrp, f2r, flt4, foxc1a, foxf1, gata2a,
gipc1, gnai2a, grb2b, hhex, hoxc9a, itga9, junba, junbb, kdr, lamc3, lpar1, lyve1a, mafba, mbtps1, mcamb, mir126a, mir30a, mmp13b, mmp2, nfatc1, notch1b, notch2, nr2f2, nrp2a, ntn1a,
pkd1a, pkd2, plxnd1, prkd1, prox1a, prox3, psen1, ptger3, rasgrp4, sec23a, smad5, sox18, spred1, stab1, stab2, svep1, syk, vegfc, vegfd, zap70

Identifier: ZFA:0000385
Parent terms: is a anatomical system; part of cardiovascular system
Child terms with annotated genes: lymph vasculature (69); brain lymphatic endothelial cell (1)
